GO term: dorsal motor nucleus of vagus nerve development
Species: Danio rerio
Database: Gene Ontology annotations
Description: The process whose specific outcome is the progression of the dorsal motor nucleus of the vagus nerve over time, from its formation to the mature structure.
Identifier: GO:0021744
Parent terms: is a neural nucleus development; part of medulla oblongata development
Aspect: biological process
Evidence codes: IMP mutant phenotype

Genes annotated directly (3):
- gmds (GDP-mannose 4,6-dehydratase): acts upstream of or within, IMP PMID:19369395
- pals1a (protein associated with LIN7 1, MAGUK p55 family member a): acts upstream of or within, IMP PMID:21262462
- prkci (protein kinase C, iota): acts upstream of or within, IMP PMID:21262462
